DITHIAZANINE
Homo sapiens, DGIdb

Targets (6):
- FEN1 (flap structure-specific endonuclease 1): DTC
- POLI (DNA polymerase iota): DTC
- HTT (huntingtin): DTC
- POLK (DNA polymerase kappa): DTC
- SMAD3 (SMAD family member 3): DTC
- USP1 (ubiquitin specific peptidase 1): DTC
